Organism: Homo sapiens
Source: Harmonizome dataset HPO Gene-Disease Associations
Set type: phenotype
Association: gene-phenotype associations by mapping disease genes to disease phenotypes
Measurement: association by data aggregation

Genes (56):
- PRNP (prion protein (Kanno blood group))
- WWOX (WW domain containing oxidoreductase)
- TBP (TATA-box binding protein)
- MARS2 (methionyl-tRNA synthetase 2, mitochondrial)
- CUL4B (cullin 4B)
- GCH1 (GTP cyclohydrolase 1)
- SACS (sacsin molecular chaperone)
- ATCAY (ATCAY kinesin light chain interacting caytaxin)
- SLC19A3 (solute carrier family 19 member 3)
- KIF1C (kinesin family member 1C)
- PMP22 (peripheral myelin protein 22)
- HSD17B4 (hydroxysteroid 17-beta dehydrogenase 4)
- ELOVL4 (ELOVL fatty acid elongase 4)
- POLG (DNA polymerase gamma, catalytic subunit)
- MRE11 (MRE11 double strand break repair nuclease)
- KCNC3 (potassium voltage-gated channel subfamily C member 3)
- SETX (senataxin)
- RRM2B (ribonucleotide reductase regulatory TP53 inducible subunit M2B)
- OPHN1 (oligophrenin 1)
- MPZ (myelin protein zero)
- PDP1 (pyruvate dehydrogenase phosphatase catalytic subunit 1)
- MECP2 (methyl-CpG binding protein 2)
- ANO10 (anoctamin 10)
- CLCN2 (chloride voltage-gated channel 2)
- UBE3A (ubiquitin protein ligase E3A)
- SPG7 (SPG7 matrix AAA peptidase subunit, paraplegin)
- CDKL5 (cyclin dependent kinase like 5)
- SCARB2 (scavenger receptor class B member 2)
- BEAN1 (brain expressed associated with NEDD4 1)
- ADSL (adenylosuccinate lyase)
- APTX (aprataxin)
- FMR1 (fragile X messenger ribonucleoprotein 1)
- AP1S2 (adaptor related protein complex 1 subunit sigma 2)
- SPTBN2 (spectrin beta, non-erythrocytic 2)
- CAV1 (caveolin 1)
- TH (tyrosine hydroxylase)
- ATXN10 (ataxin 10)
- EEF2 (eukaryotic translation elongation factor 2)
- TECPR2 (tectonin beta-propeller repeat containing 2)
- KCND3 (potassium voltage-gated channel subfamily D member 3)
- FXN (frataxin)
- ITPR1 (inositol 1,4,5-trisphosphate receptor type 1)
- TUBB4A (tubulin beta 4A class IVa)
- ELOVL5 (ELOVL fatty acid elongase 5)
- FGF14 (fibroblast growth factor 14)
- SIL1 (SIL1 nucleotide exchange factor)
- VLDLR (very low density lipoprotein receptor)
- AFG3L2 (AFG3 like matrix AAA peptidase subunit 2)
- TCF4 (transcription factor 4)
- PRKCG (protein kinase C gamma)
- MAN2B1 (mannosidase alpha class 2B member 1)
- PDYN (prodynorphin)
- TPP1 (tripeptidyl peptidase 1)
- PLA2G6 (phospholipase A2 group VI)
- NOP56 (NOP56 ribonucleoprotein)
- PSAP (prosaposin)

Gene list: gait ataxia
A type of ataxia characterized by the impairment of the ability to coordinate the movements required for normal walking. Gait ataxia is characteirzed by a wide-based staggering gait with a tendency to fall. (Human Phenotype Ontology, HP_0002066)
Link: http://compbio.charite.de/hpoweb/showterm?id=HP:0002066
